Gene set: Alveolar Macrophages Dysfunction in COPD
Species: Homo sapiens
Database: Enrichr library Elsevier Pathway Collection
Set type: genes taking part in a curated pathway
Resource: http://www.transgene.ru/disease-pathways/

Genes (72):
- S100A12 (S100 calcium binding protein A12)
- GNAQ (G protein subunit alpha q)
- AKT1 (AKT serine/threonine kinase 1)
- IL1R1 (interleukin 1 receptor type 1)
- TRADD (TNFRSF1A associated via death domain)
- P2RX4 (purinergic receptor P2X 4)
- NFKBIA (NFKB inhibitor alpha)
- FOS (Fos proto-oncogene, AP-1 transcription factor subunit)
- MMP2 (matrix metallopeptidase 2)
- P2RY2 (purinergic receptor P2Y2)
- IFNB1 (interferon beta 1)
- PLCB1 (phospholipase C beta 1)
- S100B (S100 calcium binding protein B)
- MAP3K7 (mitogen-activated protein kinase kinase kinase 7)
- PYCARD (PYD and CARD domain containing)
- NLRP3 (NLR family pyrin domain containing 3)
- MAP2K7 (mitogen-activated protein kinase kinase 7)
- MAP2K3 (mitogen-activated protein kinase kinase 3)
- IRF3 (interferon regulatory factor 3)
- IRF7 (interferon regulatory factor 7)
- AGER (advanced glycosylation end-product specific receptor)
- CXCL8 (C-X-C motif chemokine ligand 8)
- MAPK8 (mitogen-activated protein kinase 8)
- IL18 (interleukin 18)
- HMGB1 (high mobility group box 1)
- TBK1 (TANK binding kinase 1)
- MAP2K4 (mitogen-activated protein kinase kinase 4)
- CTSS (cathepsin S)
- IL1A (interleukin 1 alpha)
- MMP12 (matrix metallopeptidase 12)
- TNFRSF1A (TNF receptor superfamily member 1A)
- TNF (tumor necrosis factor)
- VCAN (versican)
- TLR4 (toll like receptor 4)
- MYD88 (MYD88 innate immune signal transduction adaptor)
- TICAM1 (TIR domain containing adaptor molecule 1)
- CREB1 (cAMP responsive element binding protein 1)
- CTSK (cathepsin K)
- TICAM2 (TIR domain containing adaptor molecule 2)
- IFNA1 (interferon alpha 1)
- TGFB1 (transforming growth factor beta 1)
- HSP90B1 (heat shock protein 90 beta family member 1)
- CCL2 (C-C motif chemokine ligand 2)
- CD44 (CD44 molecule (IN blood group))
- HSPA1A (heat shock protein family A (Hsp70) member 1A)
- PANX1 (pannexin 1)
- MMP9 (matrix metallopeptidase 9)
- P2RX7 (purinergic receptor P2X 7)
- CTSB (cathepsin B)
- TLR2 (toll like receptor 2)
- IRAK1 (interleukin 1 receptor associated kinase 1)
- TRAF6 (TNF receptor associated factor 6)
- IRAK4 (interleukin 1 receptor associated kinase 4)
- NFATC1 (nuclear factor of activated T cells 1)
- TNFRSF1B (TNF receptor superfamily member 1B)
- SRC (SRC proto-oncogene, non-receptor tyrosine kinase)
- BGN (biglycan)
- DEFB1 (defensin beta 1)
- MAPK1 (mitogen-activated protein kinase 1)
- MAP2K6 (mitogen-activated protein kinase kinase 6)
- CASP1 (caspase 1)
- TRAF2 (TNF receptor associated factor 2)
- PDPK1 (3-phosphoinositide dependent protein kinase 1)
- IL6 (interleukin 6)
- CXCL1 (C-X-C motif chemokine ligand 1)
- JUN (Jun proto-oncogene, AP-1 transcription factor subunit)
- KRAS (KRas proto-oncogene, GTPase)
- TIRAP (TIR domain containing adaptor protein)
- CTSL (cathepsin L)
- CD14 (CD14 molecule)
- IL1B (interleukin 1 beta)
- ITPR1 (inositol 1,4,5-trisphosphate receptor type 1)
